Organism: Mus musculus
Source: miEAA, miRWalk GO mature

microRNAs (26):
mmu-miR-122-5p, mmu-miR-124-3p, mmu-miR-149-5p, mmu-miR-150-5p, mmu-miR-155-5p, mmu-miR-15a-5p, mmu-miR-16-5p, mmu-miR-181a-1-3p, mmu-miR-181a-5p, mmu-miR-195a-5p, mmu-miR-210-3p, mmu-miR-221-3p, mmu-miR-26a-5p, mmu-miR-297a-5p, mmu-miR-301b-3p, mmu-miR-30e-5p, mmu-miR-31-5p, mmu-miR-340-5p, mmu-miR-34a-5p, mmu-miR-34c-5p, mmu-miR-362-5p, mmu-miR-425-5p, mmu-miR-449a-5p, mmu-miR-497a-5p, mmu-miR-503-5p,
mmu-miR-9-5p

microRNA set: GO0072593 reactive oxygen species metabolic process
